Relations of Homo sapiens SLC37A3 in curated interaction databases, through Pathway Commons

SLC37A3 interacts with APOB (IntAct/BioGRID) [PMID 28514442, 33961781]; ARL15 (IntAct/BioGRID) [PMID 28514442, 33961781]; ATP12A (IntAct/BioGRID) [PMID 28514442, 33961781]; ATRAID (IntAct/BioGRID) [PMID 28514442, 33961781]; CAV1 (IntAct/BioGRID) [PMID 28514442, 33961781]; CCDC8 (BioGRID) [PMID 31343991]; CLTCL1 (IntAct/BioGRID) [PMID 28514442, 33961781]; CSNK1G3 (IntAct/BioGRID) [PMID 28514442, 33961781]; CYB5R3 (IntAct/BioGRID) [PMID 28514442]; DAAM1 (IntAct/BioGRID) [PMID 28514442, 33961781]; DNAJC19 (IntAct/BioGRID) [PMID 28514442, 33961781]; FOXJ1 (IntAct/BioGRID) [PMID 21988832]; HSD17B7 (IntAct/BioGRID) [PMID 28514442]; MTX3 (IntAct/BioGRID) [PMID 28514442, 33961781]; NR2F2 (IntAct/BioGRID) [PMID 28514442, 33961781]; NRAS (IntAct/BioGRID) [PMID 28514442]; RNASEL (IntAct/BioGRID) [PMID 28514442]; SLC25A30 (IntAct/BioGRID) [PMID 28514442, 33961781]; SLC25A46 (IntAct/BioGRID) [PMID 28514442, 33961781]; SLC5A3 (IntAct/BioGRID) [PMID 28514442, 33961781]; SPRYD7 (IntAct/BioGRID) [PMID 28514442, 33961781]; TOP3B (BioGRID) [PMID 35748872]; TUBGCP2 (IntAct/BioGRID) [PMID 28514442, 33961781]; ZNF177 (IntAct/BioGRID) [PMID 21988832].